Set: Autosomal recessive hypophosphatemic rickets ORPHA:289176
Species: Homo sapiens
Database: Enrichr library Orphanet Augmented 2021
Set type: genes associated with a disease
Resource: http://www.orphadata.org/

Genes (102):
- EMP2 (epithelial membrane protein 2)
- OLFML3 (olfactomedin like 3)
- DMP1 (dentin matrix acidic phosphoprotein 1)
- SIX4 (SIX homeobox 4)
- FN1 (fibronectin 1)
- VSIG10 (V-set and immunoglobulin domain containing 10)
- PARVA (parvin alpha)
- DOCK1 (dedicator of cytokinesis 1)
- ERRFI1 (ERBB receptor feedback inhibitor 1)
- MATN3 (matrilin 3)
- CAP2 (cyclase associated actin cytoskeleton regulatory protein 2)
- RND3 (Rho family GTPase 3)
- KIAA1217 (KIAA1217)
- AMOTL2 (angiomotin like 2)
- SLC16A2 (solute carrier family 16 member 2)
- LMCD1 (LIM and cysteine rich domains 1)
- LAMC1 (laminin subunit gamma 1)
- PTPN21 (protein tyrosine phosphatase non-receptor type 21)
- COL27A1 (collagen type XXVII alpha 1 chain)
- MYO1B (myosin IB)
- DDAH1 (dimethylarginine dimethylaminohydrolase 1)
- PLS3 (plastin 3)
- PRTG (protogenin)
- YAP1 (Yes1 associated transcriptional regulator)
- AR (androgen receptor)
- DSP (desmoplakin)
- UGDH (UDP-glucose 6-dehydrogenase)
- FZD4 (frizzled class receptor 4)
- GPX8 (glutathione peroxidase 8 (putative))
- ARHGEF26 (Rho guanine nucleotide exchange factor 26)
- PDGFRL (platelet derived growth factor receptor like)
- SLC7A2 (solute carrier family 7 member 2)
- NCKAP1 (NCK associated protein 1)
- APBB2 (amyloid beta precursor protein binding family B member 2)
- UGGT2 (UDP-glucose glycoprotein glucosyltransferase 2)
- DSPP (dentin sialophosphoprotein)
- SLIT2 (slit guidance ligand 2)
- FAM114A1 (family with sequence similarity 114 member A1)
- TOM1L1 (target of myb1 like 1 membrane trafficking protein)
- CGNL1 (cingulin like 1)
- LIFR (LIF receptor subunit alpha)
- CCND1 (cyclin D1)
- CALCR (calcitonin receptor)
- MAGI1 (membrane associated guanylate kinase, WW and PDZ domain containing 1)
- PPIC (peptidylprolyl isomerase C)
- RASSF8 (Ras association domain family member 8)
- UACA (uveal autoantigen with coiled-coil domains and ankyrin repeats)
- AADAT (aminoadipate aminotransferase)
- COL14A1 (collagen type XIV alpha 1 chain)
- ENAH (ENAH actin regulator)
- GPC6 (glypican 6)
- PRKD1 (protein kinase D1)
- THSD4 (thrombospondin type 1 domain containing 4)
- SLC2A10 (solute carrier family 2 member 10)
- SNX7 (sorting nexin 7)
- AOX1 (aldehyde oxidase 1)
- ENPEP (glutamyl aminopeptidase)
- PAWR (pro-apoptotic WT1 regulator)
- TENM3 (teneurin transmembrane protein 3)
- EML1 (EMAP like 1)
- PLOD2 (procollagen-lysine,2-oxoglutarate 5-dioxygenase 2)
- SH3D19 (SH3 domain containing 19)
- COL1A1 (collagen type I alpha 1 chain)
- COL12A1 (collagen type XII alpha 1 chain)
- ADGRL2 (adhesion G protein-coupled receptor L2)
- NECTIN3 (nectin cell adhesion molecule 3)
- GLI3 (GLI family zinc finger 3)
- BMPR1A (bone morphogenetic protein receptor type 1A)
- PTPRG (protein tyrosine phosphatase receptor type G)
- CADPS2 (calcium dependent secretion activator 2)
- LRIG3 (leucine rich repeats and immunoglobulin like domains 3)
- GNG12 (G protein subunit gamma 12)
- ENPP1 (ectonucleotide pyrophosphatase/phosphodiesterase 1)
- HMCN1 (hemicentin 1)
- STC1 (stanniocalcin 1)
- FIGN (fidgetin, microtubule severing factor)
- CCN1 (cellular communication network factor 1)
- ANTXR1 (ANTXR cell adhesion molecule 1)
- FARP1 (FERM, ARH/RhoGEF and pleckstrin domain protein 1)
- MPDZ (multiple PDZ domain crumbs cell polarity complex component)
- MET (MET proto-oncogene, receptor tyrosine kinase)
- TEAD1 (TEA domain transcription factor 1)
- PRKG1 (protein kinase cGMP-dependent 1)
- NRK (Nik related kinase)
- MYO10 (myosin X)
- PTPN14 (protein tyrosine phosphatase non-receptor type 14)
- TPM1 (tropomyosin 1)
- TSPAN6 (tetraspanin 6)
- TJP1 (tight junction protein 1)
- ALDH7A1 (aldehyde dehydrogenase 7 family member A1)
- GRB14 (growth factor receptor bound protein 14)
- LRRC15 (leucine rich repeat containing 15)
- FAT1 (FAT atypical cadherin 1)
- FERMT2 (FERM domain containing kindlin 2)
- SLC38A4 (solute carrier family 38 member 4)
- ITGB5 (integrin subunit beta 5)
- FRAS1 (Fraser extracellular matrix complex subunit 1)
- RAI14 (retinoic acid induced 14)
- PARD3B (par-3 family cell polarity regulator beta)
- WWTR1 (WW domain containing transcription regulator 1)
- CD276 (CD276 molecule)
- GULP1 (GULP PTB domain containing engulfment adaptor 1)
